Plasmodium malariae: curated Gene Ontology annotations
Source: UniProt-GOA
Evidence codes: ISS sequence or structural similarity

cytoplasm (cellular component, GO:0005737)
- CSP (Circumsporozoite protein): located in, ISS

plasma membrane (cellular component, GO:0005886)
- CSP: located in, ISS
